VPS13C (Homo sapiens): relations recorded in curated interaction databases

VPS13C interacts with AKAP1 (BioGRID) [PMID 34079125]; AR (BioGRID) [PMID 32814769]; ARL10 (BioGRID) [PMID 35844135]; ARL5B (BioGRID) [PMID 33961781]; ARPC5 (IntAct/BioGRID) [PMID 28514442, 33961781]; ATG16L1 (BioGRID) [PMID 37689310]; ATG5 (BioGRID) [PMID 33024031]; BAG2 (BioGRID) [PMID 33961781]; BAG5 (BioGRID) [PMID 33961781]; BANF1 (BioGRID) [PMID 35271311]; C2CD2 (BioGRID) [PMID 33961781]; CALM1 (BioGRID) [PMID 33961781, 35271311]; CALM2 (BioGRID) [PMID 33961781, 35271311]; CALM3 (BioGRID) [PMID 33961781, 35271311]; CDK20 (BioGRID) [PMID 33961781]; CIAO1 (BioGRID) [PMID 37689310]; COMMD5 (BioGRID) [PMID 33961781]; CYB5R3 (BioGRID) [PMID 33961781]; DCAF11 (BioGRID) [PMID 37689310]; DCAF4 (BioGRID) [PMID 37689310]; DET1 (BioGRID) [PMID 37689310]; DNAJC7 (IntAct/BioGRID) [PMID 26496610, 28514442, 33961781, 35271311]; DUSP16 (BioGRID) [PMID 33961781]; DVL2 (BioGRID) [PMID 34299191]; ECT2 (BioGRID) [PMID 31586073].
VPS13C interacts with EEF1AKMT3 (BioGRID) [PMID 33961781]; ERCC6 (BioGRID) [PMID 26030138]; ESR2 (IntAct) [PMID 25604459]; EZH2 (BioGRID) [PMID 36517590]; FAF2 (IntAct/BioGRID) [PMID 26186194, 28514442, 33961781]; FAM78B (IntAct/BioGRID) [PMID 28514442, 33961781]; FBXW5 (BioGRID) [PMID 37689310]; FGF14 (BioGRID) [PMID 33961781]; GBA1 (BioGRID) [PMID 34644545]; GBA2 (BioGRID) [PMID 33961781]; GJD3 (BioGRID) [PMID 34079125]; GNB2 (BioGRID) [PMID 37689310]; HMGCLL1 (IntAct/BioGRID) [PMID 28514442, 33961781]; HNRNPA2B1 (IntAct/BioGRID) [PMID 30021884]; HNRNPK (IntAct/BioGRID) [PMID 30021884]; HNRNPL (BioGRID) [PMID 28611215]; HOOK1 (BioGRID) [PMID 28718761]; HSP90B1 (IntAct/BioGRID) [PMID 30021884]; IER3IP1 (IntAct/BioGRID) [PMID 28514442, 33961781]; INF2 (BioGRID) [PMID 33961781]; KRAS (BioGRID) [PMID 34079125]; LAMP2 (BioGRID) [PMID 34079125]; LAMP3 (BioGRID) [PMID 34079125]; LAMTOR1 (BioGRID) [PMID 34079125]; LGALS12 (IntAct/BioGRID) [PMID 26186194, 28514442, 33961781].
VPS13C interacts with LINC01587 (BioGRID) [PMID 28514442, 33961781]; LINC02870 (BioGRID) [PMID 33961781]; LMAN1 (BioGRID) [PMID 35271311]; MAP2K2 (BioGRID) [PMID 33961781]; MARCKS (BioGRID) [PMID 34079125]; MYC (BioGRID) [PMID 35013218]; MYCN (BioGRID) [PMID 35013218]; NUDCD1 (IntAct) [PMID 29021621]; NUP210P1 (BioGRID) [PMID 33961781]; PFN1 (BioGRID) [PMID 34079125]; PIP4P1 (BioGRID) [PMID 35271311]; PLEKHA4 (BioGRID) [PMID 31091453]; PLGRKT (BioGRID) [PMID 33961781]; PRKN (BioGRID) [PMID 35256949]; PRPH (BioGRID) [PMID 34079125]; RAB11A (BioGRID) [PMID 34079125, 35271311]; RAB14 (BioGRID) [PMID 35271311]; RAB1A (IntAct/BioGRID) [PMID 28514442, 33961781]; RAB1B (BioGRID) [PMID 33961781]; RAB2A (BioGRID) [PMID 34079125]; RAB2B (BioGRID) [PMID 33961781]; RAB30 (IntAct/BioGRID) [PMID 28514442, 33961781]; RAB32 (BioGRID) [PMID 33961781]; RAB35 (BioGRID) [PMID 34079125]; RAB3B (BioGRID) [PMID 34079125].
VPS13C interacts with RAB4A (BioGRID) [PMID 34079125]; RAB5C (BioGRID) [PMID 34079125]; RAB7A (BioGRID) [PMID 34432599, 35271311]; RAB9A (IntAct/BioGRID) [PMID 28514442, 29568061, 33961781, 34079125]; RBBP7 (BioGRID) [PMID 37689310]; RHOA (BioGRID) [PMID 31871319]; RHOJ (BioGRID) [PMID 31871319]; RHOQ (BioGRID) [PMID 31871319]; RHOT2 (BioGRID) [PMID 32877691]; RNF123 (BioGRID) [PMID 29676528]; RNF19B (IntAct/BioGRID) [PMID 28514442, 33961781]; RSAD2 (BioGRID) [PMID 33961781]; SGTA (BioGRID) [PMID 35543156]; SLC25A46 (BioGRID) [PMID 32877691]; SOHLH1 (BioGRID) [PMID 33961781]; STAU1 (BioGRID) [PMID 30948266]; SYNE3 (BioGRID) [PMID 34079125]; TMEM31 (BioGRID) [PMID 33961781]; TRIM23 (BioGRID) [PMID 35844135]; TRIM67 (BioGRID) [PMID 36215168]; UBTD1 (BioGRID) [PMID 33961781]; UBXN4 (IntAct/BioGRID) [PMID 26186194, 26389662, 28514442, 33961781]; VAPA (IntAct/BioGRID) [PMID 28514442, 33961781, 35271311]; VAPB (IntAct/BioGRID) [PMID 28514442, 33961781, 35271311]; VIRMA (BioGRID) [PMID 29507755].
VPS13C interacts with WDTC1 (BioGRID) [PMID 37689310]; YTHDC1 (BioGRID) [PMID 34048709]; ZNF252P-AS1 (BioGRID) [PMID 33961781]; ZRANB1 (BioGRID) [PMID 35944360].